{renal cell carcinoma}
Homo sapiens, Harmonizome dataset OMIM Gene-Disease Associations

A carcinoma arising from the renal parenchyma. The incidence of renal cell carcinoma has increased by 35% from 1973 to 1991. There is a strong correlation between cigarette smoking and the development of renal cell carcinoma. The clinical presentation includes : hematuria, flank pain and a palpable lumbar mass. A high percentage of renal cell carcinomas are diagnosed when an ultrasound is performed for other purposes. Diagnostic procedures include: ultra sound, intravenous pyelography and computed tomography (CT). Radical nephrectomy is the standard intervention procedure. Renal cell carcinoma is generally considered to be resistant to radiation treatment and chemotherapy.. A heterogeneous group of sporadic or hereditary carcinoma derived from cells of the KIDNEYS. There are several subtypes including the clear cells, the papillary, the chromophobe, the collecting duct, the spindle cells (sarcomatoid), or mixed cell-type carcinoma. (Experimental Factor Ontology, EFO_0000681)

Link: http://www.omim.org/entry/144700
Set type: phenotype
Association: gene-phenotype associations by literature evidence for phenotype-causing gene mutations
Measurement: association by literature curation

Genes (1):
HNF1B
